CLTCL1
Homo sapiens, Harmonizome dataset Pathway Commons Protein-Protein Interactions

clathrin, heavy chain-like 1. This gene is a member of the clathrin heavy chain family and encodes a major protein of the polyhedral coat of coated pits and vesicles. Chromosomal aberrations involving this gene are associated with meningioma, DiGeorge syndrome, and velo-cardio-facial syndrome. Multiple transcript variants encoding different isoforms have been found for this gene. [provided by RefSeq, Jun 2009] (NCBI Entrez Gene Database, 8218)

Link: http://www.ncbi.nlm.nih.gov/gene/8218
Set type: interacting protein
Association: protein-protein associations from low-throughput or high-throughput protein-protein interaction data
Measurement: association by data aggregation

Genes (1100):
AAK1, AAMP, AARS1, ABAT, ABCF1, ACAA1, ACACA, ACAD9, ACADM, ACAT1, ACLY, ACO2, ACOX1, ACSL4, ACSS2, ACTA2, ACTB, ACTBL2, ACTC1, ACTG1, ACTN1, ACTN4, ADCY8, AGL, AGO1,
AGO2, AGO3, AGR2, AHCY, AHNAK, AHSA1, AIFM1, AIMP1, ALB, ALCAM, ALDH1B1, ALDH2, ALDH3A2, ALDH9A1, ALDOA, ALDOC, ALYREF, AMPD1, ANAPC1, ANK2, ANKFY1, ANP32A, ANP32B, ANPEP, ANXA1,
ANXA11, ANXA2, ANXA4, ANXA7, AP1B1, AP3D1, AP3S1, APEX1, APOA2, APOBEC3B, APOD, ARCN1, ARF1, ARFGEF2, ARG1, ARHGAP1, ARHGDIB, ARPC4, ARRB1, ASAH1, ASNS, ATG16L1, ATG3, ATG4A, ATG4B,
ATG7, ATIC, ATP1A1, ATP1A2, ATP1B1, ATP2A2, ATP5F1A, ATP5F1B, ATP5F1C, ATP5MG, ATP5PO, ATP6V1B2, ATP6V1G2, ATP6V1H, AZGP1, BABAM2, BAG4, BAG6, BCAS2, BCKDHA, BCL2L2-PABPN1, BEND5, BPNT1, BRIX1, BUB3,
BUD13, BZW1, BZW2, C11orf58, C18orf32, C1QBP, C8orf33, CAD, CALM1, CALML5, CALR, CAND1, CANX, CAPG, CAPNS1, CAPZA1, CAPZA2, CAPZB, CARM1, CASP3, CAT, CAV1, CAV2, CBR3, CBS,
CCDC22, CCT2, CCT3, CCT4, CCT5, CCT6A, CCT7, CCT8, CD9, CDC5L, CDC73, CDH1, CDK2, CDK4, CDK5, CDSN, CEP57, CES2, CFL1, CFTR, CHD4, CHTOP, CIRBP, CIZ1, CKAP4,
CKAP5, CKB, CLCA1, CLIC1, CLINT1, CLTA, CLTC, CNDP2, CNN3, COA6, COASY, COG1, COG4, COG6, COPA, COPB1, COPB2, COPG1, COPG2, COPS2, COPS3, COPS4, COPS5, COPS6, COPS7A,
COPS7B, COPS8, COPZ1, CORO1C, COXFA4, CPAP, CPSF1, CPSF6, CRKL, CS, CSE1L, CSNK2A1, CSNK2A2, CSTA, CSTB, CTPS1, CTSA, CTSD, CTTN, CUL1, CUL2, CUL3, CUL4A, CUL9, CYFIP1,
CYP2C8, CYP4Z2P, DAGLB, DAP3, DARS1, DAZAP1, DCD, DCPH1, DCTN2, DDB1, DDOST, DDX1, DDX17, DDX20, DDX21, DDX24, DDX27, DDX3X, DDX41, DDX5, DENND3, DGAT2L7P, DHX15, DHX29, DHX30,
DHX36, DHX57, DHX8, DHX9, DKC1, DLAT, DLD, DLST, DNAAF4, DNAAF5, DNAJA1, DNAJA2, DNAJB1, DNAJC10, DNAJC7, DNM1L, DNM2, DOCK7, DOK1, DOK7, DPF2, DRG1, DSC2, DSG1, DSG4,
DSP, DSTN, DTD1, DTYMK, DUT, DYNC1H1, DYNC1LI1, EBNA1BP2, ECH1, ECPAS, EEF1A1, EEF1A2, EEF1B2, EEF1D, EEF1G, EEF2, EFHD2, EFTUD2, EGFR, EHD1, EIF2AK2, EIF4A1, EIF4G3, EIF5A, EIF5A2,
EIF6, ELAVL1, ELMO1, ELOB, ENO1, ENO2, EPB41L2, EPDR1, EPPK1, EPRS1, ERH, ESR1, ESYT1, ETFA, EWSR1, EXO1, EXOC4, EXOSC1, EXOSC10, EXOSC2, EXOSC3, EXOSC4, EXOSC9, EZR, F7,
F8, FAM91A1, FANCD2, FANCI, FASN, FAU, FBL, FERMT2, FIG4, FIS1, FKBP1A, FLCN, FLG, FLG2, FLNA, FLNB, FLNC, FNIP1, FNTB, FOXK1, FOXK2, FTO, FTSJ3, FUBP1, FUS,
FYCO1, G3BP1, G3BP2, G6PD, GABARAP, GABARAPL1, GABARAPL2, GANAB, GAPDH, GAR1, GARS1, GART, GDI1, GFAP, GGH, GLA, GLMN, GLO1, GM2A, GMDS, GMPPA, GMPS, GNA11, GNE, GNL3,
GOT1, GPA33, GPC4, GPC6, GPI, GPN1, GRB2, GRN, GRSF1, GRWD1, GSN, GSTP1, GTF2I, GTF3C3, GTF3C4, GTPBP4, GUCY2F, GYG1, GYS1, H1-0, H1-10, H1-2, H2AC4, H2AZ2, H2BC13,
H2BC21, H4C6, HACD3, HADHA, HADHB, HAT1, HAX1, HCLS1, HDHD5, HEBP2, HERC2, HIF1A, HIP1, HLA-B, HMGB1, HNF4A, HNRNPA0, HNRNPA1, HNRNPA2B1, HNRNPA3, HNRNPAB, HNRNPC, HNRNPCL1, HNRNPD, HNRNPDL,
HNRNPF, HNRNPH1, HNRNPH2, HNRNPH3, HNRNPK, HNRNPL, HNRNPM, HNRNPR, HNRNPU, HNRNPUL1, HNRNPUL2, HOXC10, HP1BP3, HPCAL1, HPRT1, HSD17B10, HSD17B4, HSDL2, HSP90AA1, HSP90AA2P, HSP90AB1, HSP90AB2P, HSP90B1, HSPA1B, HSPA1L,
HSPA4, HSPA4L, HSPA5, HSPA6, HSPA7, HSPA8, HSPA9, HSPB1, HSPD1, HSPE1, HSPH1, HUWE1, HYOU1, IARS1, ICAM1, IDH1, IDH2, IGF2BP1, IGF2BP2, IGF2BP3, IGHG2, IGHM, IGKV1-5, ILF2, ILF3,
IMPDH2, INPP4B, IPO4, IPO5, IPO7, IQCB1, IQGAP1, IQGAP2, IQGAP3, IQSEC1, IRGQ, IRS4, JUP, KARS1, KBTBD6, KCNH2, KEAP1, KHDRBS1, KHSRP, KIF5B, KLC4, KLHL12, KNTC1, KPNA2, KPNB1,
KRT1, KRT10, KRT13, KRT14, KRT16, KRT17, KRT18, KRT19, KRT2, KRT24, KRT27, KRT3, KRT31, KRT33B, KRT35, KRT4, KRT5, KRT6A, KRT6B, KRT6C, KRT71, KRT75, KRT76, KRT77, KRT78,
KRT8, KRT80, KRT82, KRT85, KRT9, KYAT3, KYNU, LANCL1, LAP3, LARP1, LASP1, LDHA, LETM2, LGALS3BP, LGALS4, LGALS7B, LGMN, LGR4, LIMA1, LIN7A, LIN7C, LLGL1, LMNA, LRRC15, LRRC47,
LSM2, LTN1, LTV1, LUC7L2, LYAR, LYN, MAP1A, MAP1B, MAP1LC3A, MAP1LC3B, MAP1S, MAP4, MAP7, MAP7D1, MAPK3, MAPK8, MARK2, MARS1, MAT2A, MATR3, MCCC2, MCM3, MCM5, MDH2, MED14,
MIF, MINPP1, MMP2, MOGS, MOV10, MPP2, MROH1, MRPS11, MRPS14, MRPS22, MSH6, MSN, MTAP, MTHFD1, MTHFD1L, MTPN, MTREX, MVB12A, MX1, MYBBP1A, MYCBP2, MYH10, MYH11, MYH14, MYH9,
MYL12B, MYL6, MYL6B, MYLK2, MYO1B, MYO1C, MYO1E, MYO1F, MYO6, NACA, NADSYN1, NAP1L1, NAP1L4, NBR1, NCBP1, NCKAP1, NCOA5, NCOA7, NEDD4, NEDD8, NEK1, NEK9, NFKB1, NHERF1, NIF3L1,
NIP7, NIPSNAP1, NIPSNAP2, NKRF, NME1, NME2, NOC3L, NOM1, NONO, NOP2, NPEPPS, NPM1, NSDHL, NSMAF, NTPCR, NUCLEOLIN, NUDT1, NUDT16L1, NUDT21, NUMA1, NUP210, NUP214, NUP88, NXF1, OAT,
OLA1, OPA1, OSBP, OTUB1, OXSR1, P4HB, PABPC1, PABPC4, PABPN1, PACS1, PAICS, PAIP2, PCBD1, PCBP1, PCBP2, PCK2, PCMT1, PCNA, PDCD6, PDCD6IP, PDHB, PDIA3, PDIA4, PDIA6, PDXK,
PEBP1, PEF1, PFKFB2, PFKL, PFKM, PFKP, PFN1, PFN2, PGAM2, PGK1, PGM2, PHB1, PHB2, PHGDH, PICALM, PIP, PIP4K2C, PKLR, PKM, PKP1, PLA2G4A, PLCB3, PLCD3, PLEC, PLEK2,
PLIN3, PLOD1, PLOD3, PLRG1, PLS1, PLS3, POF1B, POFUT2, POLR1A, POLR2A, POLR2E, PPA1, PPIA, PPIB, PPP1CC, PPP2CA, PPP2R1A, PPP2R2B, PPP2R2D, PPP3CB, PRDX1, PRDX2, PRDX3, PRDX4, PRDX6,
PRH2, PRKAA1, PRKAG1, PRKAR2A, PRKCA, PRKCI, PRKCZ, PRKDC, PRMT1, PRMT5, PRPF19, PRPF38B, PRPF39, PRPF6, PRPF8, PRPH, PRPS2, PRRC2C, PRXL2A, PSAP, PSMA5, PSMA6, PSMA7, PSMB1, PSMB2,
PSMB5, PSMC1, PSMC3, PSMC4, PSMC6, PSMD2, PSMD6, PSME3, PSPC1, PTBP1, PTER, PUF60, PURA, PUS1, PWP1, PYGB, PYGL, QPCT, RAB10, RAB11A, RAB11B, RAB11FIP5, RAB15, RAB1A, RAB33B,
RAB39A, RAB3GAP2, RAB5B, RAB5C, RAB7A, RAC1, RAC2, RACK1, RAE1, RAN, RANBP2, RANBP6, RAP2C, RASSF1, RASSF5, RBBP4, RBBP6, RBM12B, RBM14, RBM15, RBM15B, RBM22, RBM28, RBM3, RBM34,
RBM39, RBM4B, RBMX, RBMXL2, RCBTB1, RCC2, RCN2, RDX, RFC1, RFC2, RFC4, RFC5, RNF2, RNMT, RNPS1, RO60, RPF2, RPL10, RPL10A, RPL10L, RPL11, RPL12, RPL13, RPL13A, RPL14,
RPL15, RPL18, RPL18A, RPL19, RPL21, RPL22, RPL23, RPL23A, RPL24, RPL26L1, RPL27, RPL28, RPL3, RPL30, RPL31, RPL34, RPL35A, RPL36, RPL37A, RPL38, RPL4, RPL5, RPL6, RPL7, RPL7A,
RPL7L1, RPL8, RPLP0, RPLP1, RPLP2, RPN1, RPS10, RPS11, RPS13, RPS14, RPS15A, RPS16, RPS17, RPS18, RPS19, RPS2, RPS20, RPS23, RPS24, RPS25, RPS3, RPS4X, RPS5, RPS6, RPS7,
RPS8, RPS9, RPTN, RRP1, RRS1, RSL1D1, RSU1, RTCB, RTRAF, RUVBL1, RUVBL2, RYK, S100A11, S100A16, S100A8, S100A9, SAFB, SAFB2, SAMHD1, SARS1, SCP2, SDHA, SDHB, SEC13, SEC22B,
SEC23A, SEC23B, SEC24A, SEC24B, SEC24C, SEC61A1, SEPTIN2, SEPTIN7, SEPTIN9, SERBP1, SERPINB1, SERPINB13, SERPINB2, SERPINB3, SERPINB4, SERPINB6, SERPINH1, SET, SF3A1, SF3B1, SF3B3, SF3B4, SFN, SFPQ, SGTA,
SHMT1, SHMT2, SIN3A, SLC16A1, SLC25A13, SLC25A3, SLC25A5, SLC25A6, SLC3A2, SLK, SMARCA4, SMARCB1, SMARCC1, SMARCC2, SMC1A, SMG1, SNHG32, SNRNP200, SNRNP27, SNRNP70, SNRPA, SNRPB, SNRPC, SNRPD1, SNRPD2,
SNRPD3, SNRPE, SNRPF, SNRPG, SNX2, SNX5, SPTAN1, SPTBN1, SQOR, SQSTM1, SRP14, SRP68, SRP72, SRP9, SRPX, SRRM2, SRRT, SRSF1, SRSF10, SRSF11, SRSF2, SRSF3, SRSF4, SRSF5, SRSF7,
SRSF9, SSB, SSBP1, SSR4, ST13P4, STARD10, STAT1, STAT3, STBD1, STIP1, STK3, STK4, STRAP, STRBP, STRN3, SUPT16H, SYNCRIP, SYNE1, TACC3, TAF15, TAGLN2, TALDO1, TARDBP, TBC1D15, TBC1D2B,
TCP1, TECR, TEFM, TENM3, TEX10, TF, TFG, TGM1, TGM3, THOC6, TIA1, TIAL1, TIAM1, TIMM44, TIMM50, TJP1, TJP3, TKFC, TKT, TLN1, TMC1, TMED10, TMEM160, TMOD3, TMPO,
TMX1, TNFRSF1A, TNPO1, TNPO2, TNRC6B, TOP1, TP53I3, TPI1, TPM1, TPM3, TPR, TPT1, TRA2A, TRAP1, TRIM21, TRIM25, TRIM28, TRIM41, TRIM45, TSLIG3A, TSR1, TSR2, TTBK2, TTC39B, TTN,
TUBA1A, TUBA1B, TUBA1C, TUBA3C, TUBA4A, TUBB, TUBB1, TUBB2A, TUBB3, TUBB4B, TUFM, TUT4, TXN, U2AF1, U2AF2, U2SURP, UBA1, UBA5, UBA52, UBC, UBE2L3, UBE2O, UBQLN1, UBXN1, UGDH,
UNC45A, UNC80, VAC14, VCL, VCP, VDAC2, VIM, VPS35, VPS45, VSIG8, VSNL1, VTN, WBP2, WDFY3, WDR1, WDR11, WDR45B, WDR48, WDR5, WDR62, WDR77, WFS1, WSB1, XPNPEP3, XPO1,
XPO5, XPO7, XPOT, XRCC5, XRCC6, XRN2, YAE1, YBX1, YBX3, YLPM1, YTHDC2, YTHDF2, YWHAB, YWHAE, YWHAQ, YWHAZ, ZC3H4, ZC3HAV1L, ZCCHC8, ZNF207, ZNF326, ZNF510, ZNF638, ZNFX1, ZW10
